Common Ventricle
Homo sapiens, Harmonizome dataset DisGeNET Gene-Disease Associations

Link: https://www.disgenet.org/browser/0/1/0/C0152424
Set type: disease
Association: gene-disease associations curated from genetic association studies
Measurement: genetic association by data aggregation from genome-wide association and other genetic association studies

Genes (21):
- APOE (apolipoprotein E)
- CACYBP (calcyclin binding protein)
- CHDH (choline dehydrogenase)
- DNASE1 (deoxyribonuclease 1)
- EDN1 (endothelin 1)
- FGF10 (fibroblast growth factor 10)
- GDF1 (growth differentiation factor 1)
- IL16 (interleukin 16)
- KANK2 (KN motif and ankyrin repeat domains 2)
- NSDHL (NAD(P) dependent 3-beta-hydroxysteroid dehydrogenase NSDHL)
- PDE5A (phosphodiesterase 5A)
- PLOD2 (procollagen-lysine,2-oxoglutarate 5-dioxygenase 2)
- RBM14 (RNA binding motif protein 14)
- RBM14-RBM4 (RBM14-RBM4 readthrough)
- REN (renin)
- RFX4 (regulatory factor X4)
- SIX3 (SIX homeobox 3)
- SOAT1 (sterol O-acyltransferase 1)
- STRA6 (signaling receptor and transporter of retinol STRA6)
- TP53INP1 (tumor protein p53 inducible nuclear protein 1)
- TSACC (TSSK6 activating cochaperone)
